class I DNA-(apurinic or apyrimidinic site) endonuclease activity
Homo sapiens, Gene Ontology annotations

Catalysis of the cleavage of an AP site 3' of the baseless site by a beta-lyase mechanism, leaving an unsaturated aldehyde, termed a 3'-(4-hydroxy-5-phospho-2-pentenal) residue, and a 5'-phosphate.

Identifier: GO:0140078
Synonyms: AP site-DNA 5'-phosphomonoester-lyase activity; class I DNA-(apurinic or apyrimidinic site) lyase activity; DNA-(apurinic or apyrimidinic site) 5'-phosphomonoester-lyase activity; DNA-(apurinic or apyrimidinic site) lyase activity
Parent terms: is a DNA-(apurinic or apyrimidinic site) endonuclease activity; is a carbon-oxygen lyase activity
Aspect: molecular function
Evidence codes: EXP inferred from experiment; IDA direct assay; IEA electronic annotation

Genes annotated directly (10):
- ALKBH1 (alkB homolog 1, histone H2A dioxygenase): enables, IDA PMID:19959401; IEA
- NEIL1 (nei like DNA glycosylase 1): enables, IEA
- NEIL2 (nei like DNA glycosylase 2): enables, IEA
- NEIL3 (nei like DNA glycosylase 3): enables, EXP PMID:22569481; IEA
- NTHL1 (nth like DNA glycosylase 1): enables, EXP PMID:11287425; IDA PMID:8990169; EXP PMID:9927729; IEA
- OGG1 (8-oxoguanine DNA glycosylase): enables, IEA
- POLB (DNA polymerase beta): enables, IDA PMID:9614142; IEA
- RPS3 (ribosomal protein S3): enables, EXP PMID:7775413; IEA
- XRCC5 (X-ray repair cross complementing 5): enables, EXP PMID:20383123; IEA
- XRCC6 (X-ray repair cross complementing 6): enables, EXP PMID:20383123; IEA
